# PD158563

Organism: Homo sapiens
Source: Probes & Drugs

Targets (13):
- CCNA1 (cyclin A1): biochemical pActivity 6.63
- CCNA2 (cyclin A2): biochemical pActivity 6.63
- CCNB1 (cyclin B1): biochemical pActivity 6.86
- CCNB2 (cyclin B2): biochemical pActivity 6.86
- CCNB3 (cyclin B3): biochemical pActivity 6.86
- CCNT1 (cyclin T1): biochemical pActivity 8.3
- CCNT2 (cyclin T2): biochemical pActivity 8.3
- CDK1 (cyclin dependent kinase 1): biochemical pActivity 6.86
- CDK2 (cyclin dependent kinase 2): biochemical pActivity 6.63
- CDK5 (cyclin dependent kinase 5): biochemical pActivity 6.8
- CDK5R1 (cyclin dependent kinase 5 regulatory subunit 1): biochemical pActivity 6.8
- CDK7 (cyclin dependent kinase 7): biochemical pActivity 6.26
- CDK9 (cyclin dependent kinase 9): biochemical pActivity 8.3
